increased cellular hemoglobin content
Mus musculus, Mouse Genome Informatics, Mammalian Phenotype annotations of single-gene genotypes

increase in the mean of the red blood cell hemoglobin concentration (RBC CH) histogram, which represents the distribution of red blood cells by the amount of hemoglobin present in each individual cell independent of cell volume

Identifier: MP:0008955
Synonyms: increased cellular haemoglobin content; increased CH; increased corpuscular haemoglobin content; increased corpuscular hemoglobin content
Parent terms: is a abnormal cellular hemoglobin content

Genes whose perturbation gives this phenotype (1):
- Tfr2 (transferrin receptor 2): Tfr2<tm1.1Anro>/Tfr2<tm1.1Anro> PMID:20179178
